Complex I biogenesis
Homo sapiens, Harmonizome dataset Reactome Pathways 2024

Link: https://reactome.org/PathwayBrowser/#/R-HSA-6799198
Set type: pathway
Association: protein-pathway associations from curated pathways
Measurement: association by literature curation

Genes (62):
- NDUFS4 (NADH:ubiquinone oxidoreductase subunit S4)
- NDUFS5 (NADH:ubiquinone oxidoreductase subunit S5)
- NDUFA5 (NADH:ubiquinone oxidoreductase subunit A5)
- NDUFA6 (NADH:ubiquinone oxidoreductase subunit A6)
- NDUFB10 (NADH:ubiquinone oxidoreductase subunit B10)
- NDUFS1 (NADH:ubiquinone oxidoreductase core subunit S1)
- NDUFC2 (NADH:ubiquinone oxidoreductase subunit C2)
- NUBPL (NUBP iron-sulfur cluster assembly factor, mitochondrial)
- NDUFS3 (NADH:ubiquinone oxidoreductase core subunit S3)
- NDUFS7 (NADH:ubiquinone oxidoreductase core subunit S7)
- NDUFS8 (NADH:ubiquinone oxidoreductase core subunit S8)
- NDUFA12 (NADH:ubiquinone oxidoreductase subunit A12)
- NDUFA8 (NADH:ubiquinone oxidoreductase subunit A8)
- NDUFB7 (NADH:ubiquinone oxidoreductase subunit B7)
- NDUFAF7 (NADH:ubiquinone oxidoreductase complex assembly factor 7)
- PYURF (PIGY upstream open reading frame)
- NDUFB11 (NADH:ubiquinone oxidoreductase subunit B11)
- NDUFA7 (NADH:ubiquinone oxidoreductase subunit A7)
- NDUFAF3 (NADH:ubiquinone oxidoreductase complex assembly factor 3)
- NDUFA2 (NADH:ubiquinone oxidoreductase subunit A2)
- NDUFV1 (NADH:ubiquinone oxidoreductase core subunit V1)
- COA1 (cytochrome c oxidase assembly factor 1)
- NDUFAB1 (NADH:ubiquinone oxidoreductase subunit AB1)
- NDUFA11 (NADH:ubiquinone oxidoreductase subunit A11)
- OXA1L (OXA1L mitochondrial inner membrane insertase)
- TIMMDC1 (translocase of inner mitochondrial membrane domain containing 1)
- TMEM126B (transmembrane protein 126B)
- HSCB (HscB mitochondrial iron-sulfur cluster cochaperone)
- NDUFB8 (NADH:ubiquinone oxidoreductase subunit B8)
- NDUFB4 (NADH:ubiquinone oxidoreductase subunit B4)
- NDUFS6 (NADH:ubiquinone oxidoreductase subunit S6)
- NDUFB9 (NADH:ubiquinone oxidoreductase subunit B9)
- TMEM186 (transmembrane protein 186)
- NDUFAF5 (NADH:ubiquinone oxidoreductase complex assembly factor 5)
- NDUFAF6 (NADH:ubiquinone oxidoreductase complex assembly factor 6)
- NDUFAF1 (NADH:ubiquinone oxidoreductase complex assembly factor 1)
- NDUFB5 (NADH:ubiquinone oxidoreductase subunit B5)
- NDUFA3 (NADH:ubiquinone oxidoreductase subunit A3)
- DMAC1 (distal membrane arm assembly component 1)
- SFXN4 (sideroflexin 4)
- NDUFA10 (NADH:ubiquinone oxidoreductase subunit A10)
- NDUFB1 (NADH:ubiquinone oxidoreductase subunit B1)
- FOXRED1 (FAD dependent oxidoreductase domain containing 1)
- NDUFA1 (NADH:ubiquinone oxidoreductase subunit A1)
- NDUFA13 (NADH:ubiquinone oxidoreductase subunit A13)
- NDUFA9 (NADH:ubiquinone oxidoreductase subunit A9)
- LYRM2 (LYR motif containing 2)
- ECSIT (ECSIT signaling integrator)
- ACAD9 (acyl-CoA dehydrogenase family member 9)
- NDUFB3 (NADH:ubiquinone oxidoreductase subunit B3)
- NDUFS2 (NADH:ubiquinone oxidoreductase core subunit S2)
- NDUFV3 (NADH:ubiquinone oxidoreductase subunit V3)
- NDUFAF8 (NADH:ubiquinone oxidoreductase complex assembly factor 8)
- TMEM126A (transmembrane protein 126A)
- HSPA9 (heat shock protein family A (Hsp70) member 9)
- NDUFV2 (NADH:ubiquinone oxidoreductase core subunit V2)
- NDUFC1 (NADH:ubiquinone oxidoreductase subunit C1)
- NDUFB2 (NADH:ubiquinone oxidoreductase subunit B2)
- NDUFAF4 (NADH:ubiquinone oxidoreductase complex assembly factor 4)
- NDUFB6 (NADH:ubiquinone oxidoreductase subunit B6)
- DMAC2 (distal membrane arm assembly component 2)
- NDUFAF2 (NADH:ubiquinone oxidoreductase complex assembly factor 2)
